# RNA polymerase II transcription repressor complex (GO:0090571)

Organism: Caenorhabditis elegans
Source: WormEnrichr library GO Cellular Component AutoRIF Predicted zscore
Set type: genes predicted for the term from their co-expression with genes already linked to it

Genes (200):
rabr-1, F48F7.6, epc-1, panl-3, C40A11.4, unc-37, let-418, F20C5.6, Y82E9BR.17, efn-4, alg-2, arr-1, arf-1, memb-1, nrd-1, ceh-40, C17E4.20, hil-2, baz-2, hmp-1, C04A11.2, chd-7, C05E11.3, C08F1.10, lsd-1,
tam-1, ZK484.3, hst-6, ncx-3, fbxb-88, T09B4.5, unc-119, hil-3, C09E7.4, sam-4, Y105E8B.7, fbxc-40, mnp-1, dhhc-1, igcm-3, snfc-5, mab-20, hmg-1.1, sms-2, hrpa-1, skr-21, cam-1, nhr-256, kal-1, sdn-1,
pkn-1, rgs-5, C06A6.2, Y49A10A.2, tag-294, cfz-2, nrde-3, pbrm-1, htz-1, F33E2.5, capg-1, C01G6.3, C07D10.5, sto-1, sorf-1, nhr-20, cdk-4, ceh-20, bath-9, anoh-2, cnt-2, swsn-4, hpl-1, nono-1, sop-2,
pqn-65, C16H3.3, hlh-2, chd-3, C16E9.2, H28G03.2, cht-1, ags-3, mig-14, mcm-7, pqn-21, attf-2, F53G2.1, ubc-3, his-24, T24B8.3, lsy-12, mec-8, R11G1.7, pmk-2, F38B7.3, daf-19, ztf-18, F52D10.2, pig-1,
lsy-2, peli-1, C05D9.7, ham-3, atf-6, sdc-1, citk-1, rbr-2, elof-1, pqe-1, cic-1, noca-1, C39B5.2, eya-1, F12F6.1, kvs-2, C02F5.12, H40L08.1, T26C12.3, cst-1, hel-1, swsn-9, ceh-6, dpy-21, cdt-1,
cls-3, ced-11, die-1, his-72, hcp-6, ced-4, F31A3.5, jmjd-2, tsp-21, T05H4.11, C35E7.5, ldb-1, bet-2, ebax-1, ceh-36, unc-84, sax-3, asd-1, swsn-7, F53B3.5, tbx-2, cdc-25.2, swan-1, EEED8.15, flcn-1,
cpd-2, zen-4, M01B2.10, inx-2, dpff-1, F46H5.4, mrg-1, Y71A12B.18, T23F11.4, hrg-13, hda-3, F54D5.5, igcm-4, cdc-14, ceh-86, arrd-4, jhdm-1, R08B4.3, nlr-1, ZK512.1, T23C6.4, bra-1, swsn-6, B0250.12, gid-1,
ceh-58, sex-1, dpy-27, ZK1053.4, lin-53, epg-7, R09F10.3, chdp-1, gei-4, T04D3.5, cdl-1, ncam-1, ZK154.5, bath-38, fbxc-51, inx-3, Y119C1B.10, hlh-14, pxd-1, kin-32, coh-1, adr-1, sys-1, W05H9.2, sor-1
